Esophageal_squamous_cell_carcinoma_cell
Homo sapiens, Enrichr library Jensen TISSUES

Set type: genes or proteins expressed in a tissue or cell type
Resource: http://tissues.jensenlab.org/

Genes (19):
HOTAIR, RBMS3, HACD4, LRATD2, SPRY4-IT1, DELEC1, FOXCUT, REPS2, STK40, ZNF282, MIR548K, RAPGEFL1, MIR644A, HSA-MIR-1288-3P, AFAP1-AS1, MIR205HG, CDH1, FAM135B, SACK1F
